Organism: Homo sapiens
Source: Harmonizome dataset DISEASES Text-mining Gene-Disease Association Evidence Scores
Set type: disease
Association: gene-disease associations from automated text-mining of biomedical literature
Measurement: association by text-mining

Genes (9):
ACIN1, HSD11B2, CD99, KITLG, KRT5, ENO2, PGR, ERBB2, KRT8

Gene list: breast adenomyoepithelioma
A breast myoepithelial neoplasm that affects the breast and is characterized by biphasic proliferation of both epithelial and myoepithelial cells. (Human Disease Ontology, DOID_1642)
